microRNA set: Highly expressed in Trabecular meshwork cell eye
Species: Homo sapiens
Database: miEAA, Cellular miRNAome Highly expressed mature

microRNAs (7):
hsa-miR-21-5p, hsa-miR-222-3p, hsa-let-7f-5p, hsa-miR-92a-3p, hsa-let-7a-5p, hsa-miR-100-5p, hsa-miR-22-3p
